autosomal recessive osteopetrosis 3
Mus musculus, Alliance of Genome Resources disease annotations

An osteopetrosis characterized by autosomal recessive inheritance that has material basis in homozygous or compound heterozygous mutation in the CA2 gene on chromosome 8q21.

Identifier: DOID:0110941
Synonyms: autosomal recessive osteopetrosis 3 with renal tubular acidosis; carbonic anhydrase 2 deficiency; carbonic anhydrase II deficiency; Guibaud Vainsel syndrome; marble brain disease; OPTB3
Parent terms: is a autosomal recessive disease; is a osteopetrosis; is a renal tubular acidosis; is a urea cycle disorder
Evidence codes: IEA electronic annotation; TAS traceable author statement

Associated genes (1):
- Ca2 (carbonic anhydrase 2): implicated via orthology, IEA based on CA2 (Hsa) | implicated, TAS (Ca2<n>) PMID:3126501
